DLD1
Homo sapiens, Harmonizome dataset DepMap CRISPR Gene Dependency

Link: https://depmap.org/portal/cell_line/ACH-001061
Set type: cell line
Association: gene-cell line associations by sensitivity of cell line to gene knockdown
Measurement: relative cell proliferation

Genes (297):
PRPS2, NSUN2, DUS2, NUDCD1, SRA1, MRRF, NF1, SATB2, SEC23B, FIGLA, TRIM40, AAGAB, SEC23A, TAX1BP1, TRMT2A, CLDN9, RHOT2, ZC3H15, THUMPD1, LMTK3, AP2B1, DIAPH1, ELOVL6, PUS3, TCEA1,
TRMT1, FTSJ1, PRSS33, MTX2, HTRA2, TNFSF15, RAD54L2, TMEM70, OSM, YBX2, KCNK5, GGA2, OR56A3, ANKRD40, NOTO, OSBPL9, SLC7A10, ATP13A2, SKIC2, CRIPT, TSPYL6, UROS, PUS1, EXOC7, ZNF689,
SLC35G3, MRPL52, TWF2, TFG, KLF9, TOMM6, MTCH2, OR10H1, HCAR1, NUP188, ATG9A, PM20D1, IMMP2L, DOT1L, ARHGEF4, TNXB, WDR89, SLC52A1, TAF4, JHY, GHDC, WDR6, KDM4A, FUT5, CNOT4,
DRG1, GOLGB1, EXOC3L1, TCF7L2, CLPB, ITPR1, GJD3, ARMC1, HAX1, KMT2A, CTNNB1, ACOX1, PPCDC, MTRFR, ATAD3B, HSPB8, COQ5, GUCA2A, AAAS, STEEP1, PCYT2, KDM3B, OSGEPL1, MYADM, PGP,
PSD4, DCPS, ST6GALNAC4, AGPAT5, OR4K13, UQCC1, SFI1, FERMT1, COX15, FCHO2, NME6, SKIC3, MIGA2, OXSM, DNAAF5, LIPE, MAP10, NSRP1, CYP4B1, SMCP, NDST4, P2RX7, GTPBP10, PARL, COQ3,
KRT72, CHCHD3, OGFOD1, SLC35D3, GPR137, GTPBP8, SYDE1, OR10H5, MRM3, MRPL2, DUSP12, KDSR, ADAT2, DHX35, RPL22L1, APBA1, MRPL13, FAM186B, SCO2, TXN2, TRAPPC2L, KCNJ4, CIRSR, NKAIN4, TIMM17A,
TMEM11, PDSS2, UQCC2, HECW2, ING5, NPR1, POMGNT2, COX19, RAD50, IFNLR1, CFP, CARS2, TRMT10A, SPMIP6, SDHA, CILP2, TFB1M, GPIHBP1, SMAD7, CLUH, SLC25A45, OLIG1, FOXD4L5, OR5C1, ACACA,
SEMA4D, MISP, HMGCS2, TNNI3K, GPATCH1, MRPS17, TMEM242, COA3, ZRANB2, AGAP9, TCFL5, GADD45GIP1, MAF1, OCLN, PPP1CC, SEC24D, BICDL2, MTERF3, KRTAP20-2, H6PD, SCO1, AVEN, ZCCHC7, IMMP1L, UNC80,
KRTAP4-5, POTEM, HCCS, RALBP1, MNT, PEX6, OR1L4, DDX28, COA6, MIMS1, AVPR2, REG1A, MCAT, MRPL54, GFM2, KRTAP12-4, ZP1, FRG1, FEZF2, KCNMB1, OR10A4, EIF2A, SLC47A1, CWC27, RPIA,
AVPR1A, SLC7A1, OR6V1, MRPS33, TSLIG3B, RETREG3, C20orf202, PCDHA13, PAK1, MPZ, ERO1B, DRAP1, NCOA4, PDE12, DARS2, CAMLG, TRNP1, SH2D5, MRPS15, MEN1, PGAP4, MRPL42, ACTC1, UXS1, ABHD12,
DHODH, HPSE2, ALKBH1, AMBRA1, TUBA1A, ZCCHC17, FYB2, PINX1, SMR3A, MRPL46, YLPM1, HARS2, DHX30, NDUFAF6, MLLT3, CRLF1, PTDSS1, HNRNPF, MRPL20, NARS2, WNT10B, KRTAP5-10, PIK3R4, PTGER1, ATP5PO,
MRPS7, CTAGE9, KLLN, EMC2, WDR4, RGPD4, PGM3, CCDC102A, TNPO1, ZMYND11, NEBL, ANKRD49, SLC38A6, PTGIS, EMC6, CAMKMT, CCDC12, MMGT1, CELSR3, IL1R2, TMX2, ARL11
